# BL8376 (NFYC)

Organism: Homo sapiens
Source: Harmonizome dataset NURSA Protein Complexes
Set type: protein complex
Association: protein-protein complex associations by identification of protein in complex recovered using IP-MS
Measurement: protein complex by immuno-precipitation followed by mass spectrometry

Genes (51):
ACTG2, ARL1, B3GLCT, CCAR2, CRBN, CSTA, DDX17, DSG1, DSP, EEF1A2, FLNA, H2BC10, HNRNPK, HSP90AB1, HSPA1B, HSPA2, HSPA5, HSPA6, HSPA8, HSPB1, HSPD1, LMNA, LRRFIP1, MYH9, NAT10,
NFYA, NFYB, NFYC, NHS, NUMA1, PIH1D2, RAB1A, RASAL2, RCN1, RIF1, SEPTIN2, SLC19A3, SLC5A5, SMARCE1, SMCHD1, TP53I13, TRMT1, TUBA1C, TUBA3E, TUBB, TUBB2A, TUBB4B, TUBB6, TUBB7P, VIM,
ZBTB35
